# Irregular dentition

Organism: Homo sapiens
Source: Human Phenotype Ontology gene annotations

Genes with this phenotype in their diseases (6):
- DCHS1 (dachsous cadherin-related 1): Cerebrofacioarticular syndrome (ORPHA:314679, occasional); van Maldergem syndrome 1 (OMIM:601390)
- FAT4 (FAT atypical cadherin 4): Hennekam lymphangiectasia-lymphedema syndrome 2 (OMIM:616006, 8/8); van Maldergem syndrome 2 (OMIM:615546); Cerebrofacioarticular syndrome (ORPHA:314679, occasional)
- NFIX (nuclear factor I X): Marshall-Smith syndrome (OMIM:602535, 8/14)
- NMNAT1 (nicotinamide nucleotide adenylyltransferase 1): spondyloepiphyseal dysplasia, sensorineural hearing loss, impaired intellectual development, and leber congenital amaurosis (OMIM:619260, 2/3)
- RIN2 (Ras and Rab interactor 2): RIN2 syndrome (ORPHA:217335, very frequent); RIN2 syndrome (OMIM:613075, 5/6)
- SOX9 (SRY-box transcription factor 9): campomelic dysplasia (OMIM:114290, 1/5)

Identifier: HP:0040079
Synonyms: Irregular teeth
Parent terms: is a Abnormal dental morphology
